Organism: Homo sapiens
Source: Rat Genome Database disease ontology annotations
Evidence codes: IAGP association of genotype and phenotype

Genes annotated directly (2):
- RIOK3 (RIO kinase 3): IAGP from ClinVar PMID:25741868
- SQSTM1 (sequestosome 1): IAGP from ClinVar; IAGP from OMIM; IAGP from ClinVar PMID:11473345; 2 more

Disease: neurodegeneration with ataxia, dystonia, and gaze palsy, childhood-onset
A neurodegenerative disease that is characterized by onset of gait ataxia, cognitive decline, and gaze palsy in the first or second decades and that has material basis in homozygous mutation in the SQSTM1 gene on chromosome 5q35.
Identifier: DOID:0081364
Synonyms: NADGP
Parent terms: is a neurodegenerative disease
